microRNA set: GO0046951 ketone body biosynthetic process
Species: Homo sapiens
Database: miEAA, miRWalk GO mature

microRNAs (5):
- hsa-miR-106b-5p
- hsa-miR-1260b
- hsa-miR-21-5p
- hsa-miR-23b-3p
- hsa-miR-335-5p
